putrescine biosynthetic process
Schizosaccharomyces pombe, Gene Ontology annotations

The chemical reactions and pathways resulting in the formation of putrescine, 1,4-diaminobutane; putrescine can be synthesized from arginine or ornithine and is the metabolic precursor of spermidine and spermine.

Identifier: GO:0009446
Synonyms: putrescine anabolism; putrescine biosynthesis; putrescine formation; putrescine synthesis
Parent terms: is a polyamine biosynthetic process; is a putrescine metabolic process
Aspect: biological process
Evidence codes: IBA biological aspect of ancestor

Genes annotated directly (3):
- spe1 (ornithine decarboxylase Spe1): involved in, IBA
- SPOM_SPAC11D3.09 (agmatinase): involved in, IBA
- SPOM_SPAPB24D3.03 (agmatinase): involved in, IBA
